GO term: glutathione-disulfide reductase (NADPH) activity
Species: Homo sapiens
Database: Gene Ontology annotations
Description: Catalysis of the reaction: 2 glutathione + NADP+ = glutathione disulfide + NADPH + H+.
Identifier: GO:0004362
Synonyms: glutathione reductase activity; glutathione-disulfide reductase (NADP) activity; glutathione-disulfide reductase activity; glutathione-disulphide reductase activity
Parent terms: is a glutathione disulfide oxidoreductase activity; is a antioxidant activity; is a oxidoreductase activity, acting on a sulfur group of donors, NAD(P) as acceptor
Aspect: molecular function
Evidence codes: EXP inferred from experiment; IBA biological aspect of ancestor; IEA electronic annotation; TAS traceable author statement

Genes annotated directly (1):
- GSR (glutathione-disulfide reductase): enables, EXP PMID:17185460; TAS PMID:947404; IEA; IBA
